Gene set: RMDL(WBbt:0005037)
Species: Caenorhabditis elegans
Database: WormEnrichr library Anatomic Associations WormBase 2018
Set type: genes associated with an anatomical structure

Genes (28):
lim-4 cho-1 vem-1 mgl-1 magi-1 glr-1 grk-2 cank-26 pxf-1 qui-1 unc-17 cam-1 dop-6 ser-1 mpz-1 rig-5 wrk-1 egl-4 unc-42 goa-1 acc-1 msi-1 lgc-55 add-1 rig-6
unc-7 ace-3 ace-4
